Organism: Drosophila melanogaster
Source: FlyEnrichr library Anatomy GeneRIF Predicted zscore
Set type: genes predicted for the term from their co-expression with genes already linked to it

Genes (10):
Sema1a, emc, Eph, AGO1, nmo, bi, aPKC, Lar, SoxN, Rbfox1

Gene list: pupal nervous system
